Gene set: CTSH
Species: Homo sapiens
Database: Enrichr library BioPlex 2017
Set type: proteins that physically interact with the named protein or belong to its complex
Resource: http://bioplex.hms.harvard.edu/

Genes (15):
HSPD1, BPNT1, TCTN3, TBC1D22B, SLCO6A1, POC5, ZIC1, NONO, SF3A1, CST1, MMRN1, DNAAF19, CTSL, SLC25A41, AIRE
